Organism: Canis lupus familiaris
Source: Gene Ontology annotations
Aspect: molecular function
Evidence codes: IBA biological aspect of ancestor; IEA electronic annotation

Genes annotated directly (2):
- A0A8I3NL89: enables, IBA; IEA
- PSME1: enables, IBA; IEA

Genes annotated directly: enables, IEA (14):
APH1B, FURIN, MALT1, NCSTN, SFRP2, PSME2, NRDC, PSMD14, APH1A, LGMN, PSENEN, PSME3, ADRM1, VSIR

Further genes annotated to more specific terms (4):
NLRP1, PYCARD, CARD8, TIMM50

GO term: endopeptidase activator activity
Binds to and increases the activity of an endopeptidase.
Identifier: GO:0061133
Parent terms: is a peptidase activator activity; is a endopeptidase regulator activity
Child terms with annotated genes: cysteine-type endopeptidase activator activity (4)
